Organism: Xenopus laevis
Source: Gene Ontology annotations
Aspect: molecular function
Evidence codes: IEA electronic annotation; ISS sequence or structural similarity

Genes annotated directly (1):
- pld6.S: enables, ISS; IEA

GO term: cardiolipin phospholipase D activity
Catalysis of the reaction: a cardiolipin + H2O = a 1,2-diacyl-sn-glycero-3-phospho-(1'-sn-glycerol) + a 1,2-diacyl-sn-glycero-3-phosphate + H(+).
Identifier: GO:0035755
Parent terms: is a D-type glycerophospholipase activity
